Klf4 (Kruppel-like transcription factor 4 (gut)) (part 2 of 8)
Mus musculus, UniBind robust binding sites

Method: ChIP-seq peaks with a well-placed motif match, within 1000 bases of a transcription start site; from most of the collection's experiments

Genes with a site, most supported first, continued:
Asl, Kctd7, Tmem248, Gm6598, Eif4h, Styxl1, Mdh2, Hspb1, Trip6, Gm36266, Ppp1r35, Ap4m1, Mcm7, Fam20c, Mafk, Fam220a, Smim10l3, Bhlha15, Tecpr1, Gm43267, Pds5b, Bet1, Sdhaf3, Gm26774, Mios,
Cav2, Mtpn, Klrg2, Parp12, 4930599N23Rik, Braf, Krabd3, Gm16630, Lrrc61, Hoxa1, Hotairm1, ENSMUSG00000098537, Tax1bp1, Gm43966, Nt5c3, Dctn1, Timcc, Pcbp1, 1600020E01Rik, Hmces, Gm26636, ENSMUSG00000108227, Zxdc, Slc6a6, Rad18,
Fbxl14, Gm5112, Mlf2, Zfp384, Tulp3, Gm26770, Foxm1, Rhno1, Fkbp4, Gm10069, Emp1, 4930579D09Rik, Sinhcaf, Amn1, Resf1, Myadm, Gm15494, Bbc3, Slc1a5, Calm3, Nova2, Sympk, Foxa3, Rabac1, Zfp607b,
Gmfg, 2200002D01Rik, Ppp1r14a, Arhgap33, Gpi1, Pepd, Rhpn2, Atf5, Nup62, Trpm4, Nomo1, Gtf2h1, Hps5, Ldha, Prmt3, Atp10a, Tars3, Mfge8, Kif7, Arpin, Sema4b, Ttll13, Sec11a, Mesd, Gm49493,
Ankrd42, Gm37008, Gab2, Tsku, Uvrag, Gm45185, Serpinh1, Lipt2, Rab6a, P2ry2, Atg16l2, Anapc15, Pgap2, Apbb1, Trim3, Rrp8, Ilk, Mrpl17, Akip1, Tmem41b, Zfp143, ENSMUSG00000073867, Rnf141, Itpripl2, Nsmce1,
Sbk1, Rabep2, Zfp696, Inpp5f, Mcmbp, Tacc2, Glrx3, Bnip3, Stk32c, Bet1l, Ric8a, Rnh1, Rassf7, Tmem80, Deaf1, Osbpl5, Mcoln1, Cars2, Arhgef10, Agpat5, 6820431F20Rik, Thsd1, Gpat4, ENSMUSG00000103925, Mfhas1,
Vps37a, Cnot7, Zfp868, Klhl26, Arrdc2, Myo9b, Haus8, Ocel1, Nr2f6, Ano8, Rab8a, Gm16091, Eps15l1, Gm45779, Hmgxb4, Gm45822, Il15, Elmod2, Gipc1, Mir8111, G430095P16Rik, Nfix, Prdx2, Thsd8, Itfg1,
Phkb, ENSMUSG00000046413, Irx3, Cfap20, Ndrg4, Bean1, Cklf, Cmtm3, Slc9a5, Hsd11b2, Slc12a4, Nqo1, Zfp821, Ap1g1, Mtss2, St3gal2, ENSMUSG00000084808, Bcar1, 6430548M08Rik, Piezo1, Rab4a, Galnt2, Pgbd5, Fam89a, Bkgd,
Taf1d, Smco4, Cdc37, Atg4d, Cdkn2d, Slc44a2, Bbs9, Zfp202, Ubash3b, Rps25, Trappc4, Bud13, Sik2, Chrna5, Ube2q2, Scaper, Gm7435, Rcn2, Ptpn9, Arid3b, Uaca, Pias1, Dpp8, Oaz2, Aph1b,
Fam81a, Adam10, Htr1b, Tent5a, Me1, A330041J22Rik, Plscr1, Cep70, Gm38327, Ppp2r3a, Gm37563, Dusp7, Acy1, Rassf1, Sema3f, Mst1r, Inka1, Dag1, Rhoa, Tcta, Klhdc8b, P4htm, Map4, Cspg5, Ptpn23,
Kif9, Klhl18, Pth1r, Glb1, Tmppe, Osbpl10, Cmc1, Gm17399, Plcd1, Csrnp1, ENSMUSG00000111639, Rpl14, Sec22c, Tmem42, Gm9856, Gm49323, Praf2, Cd99l2, Tbl1x, Tab3, Morf4l2, Klf8, Rbbp7, Pir, Pcmtd1,
Sgk3, Lactb2, Lmbrd1, Cnnm3, Rpl31, Ppil3, Nif3l1, Cflar, Als2, ENSMUSG00000085965, Gm37198, ENSMUSG00000093956, Slc19a3, B3gnt7, Gm28626, Ilkap, Macir, Gm53038, Pam, Phlpp1, Gm20753, Dsel, Tfcp2l1, Tmem185b, Ubxn4,
Dars1, Cd55, ENSMUSG00000085526, Rassf5, Slc41a1, Kdm5b, Shisa4, Csrp1, Phlda3, Inava, Nek7, Gm9530, Cep350, ENSMUSG00000102833, Abl2, Rc3h1, Suco, Pigc, Gm38304, Mettl18, Firrm, Uhmk1, 4930500M09Rik, F11r, H3f3a,
H3f3aos, Tmem63a, Wdr26, Cnih3, Nek2, Gm38037, Rcor3, Irf6, A330023F24Rik, Gm16897, Rmnd1, Dcph1, Katna1, Plagl1, Heca, Abracl, Perp, Tnfaip3, ENSMUSG00000046463, Gtf3c6, ENSMUSG00000071280, Lrrc20, Aifm2, Jmjd1c, Dip2a,
LOC139637955, Adarb1, Sumo3, Gm49325, Midn, Cirbp, Efna2, Pwwp3a, Apc2, Adamtsl5, Mbd3, Adat3, Scamp4, Sf3a2, Plekhj1, Dapk3, Pip5k1c, Cactin, Gm16104, Mir1191b, Tle6, Txnrd1, Gm38560, Dram1, Gnptab,
Anks1b, Ikbip, Apaf1, Nedd1, Cdk17, Tmtc2, Gm15663, Ppp1r12a, Syt1, E2f7, Cpsf6, Cpm, Nup107, Xpot, Rxylt1, Mirlet7i, Ctdsp2, Pip4k2c, Suox, Smtn, Morc2a, Tug1, 4921536K21Rik, Dusp18, Rnf215,
Ewsr1, Rhbdd3, Kremen1, Urgcp, Grb10, Egfr, Aftph, Ugp2, Gm12043, Rel, Fancl, Lsm11, Trim41, Mapk9, N4bp3, D930048N14Rik, Rad50, Slc22a5, Hint1, Larp1, Guk1, Snap47, Jmjd4, Flii, Top3a,
Smcr8, Tmem11, Zswim7, Ttc19, Map2k4, Gas7, Myh10, Slc25a35, Rangrf, Rnf227, Tnfsfm13, Tnfsf12, Tmem256, ENSMUSG00000105100, Xaf1, Cluh, Ovca2, Myo1c, Rflnb, Abr, Pipox, Mir7653, Crlf3, Dhrs11, 4930502E09Rik,
Rnft1, Mtmr4, Utp18, Mbtd1, Spop, Zfp652, Zfp652os, Mrpl45, Cisd3, Cacnb1, Kcnh4, Ezh1, Hdac5, Mir8101, Ubtf, Kansl1, Mettl2, Tlk2, ENSMUSG00000099681, LOC115487808, Tanc2, Kpna2, Mtnap1, Vcf1, Gprc5c,
Kctd2, Atp5pd, Armc7, Sphk1, Sphkos, Snhg16, Snord1c, Cyth1, Cbx2, Narf, Asxl2, 1110002L01Rik, Laptm4a, Rad51ap2, Pdia6, Hpcal1, Kidins220, ENSMUSG00000113774, G2e3, Gm47552, ENSMUSG00000096349, Ppp2r3c, Prorp, Sec23a, Togaram1,
Mgat2, Rpl36al, Atl1, Map4k5, Mir5135, Churc1, Plekhh1, Med6, Pcnx1, Zfyve1, Pnma1, Acyp1, Jdp2, Gm47863, Gpatch2l, Foxn3, Setd3, Ppp2r5c, Gm26912, Tecpr2, Cinp, ENSMUSG00000053499, Idi1, Gm48574, Prss16,
H4c8, Gm11335, H4c4, H1f4, H3c1, Tubb2b, Eci2, Rpp40, Gm48746, Tmem14c, Smim13, Kif13a, S1pr3, Nfil3, Uimc1, Dbn1, B4galt7, Gkap1, Gm47513, Habp4, Slc71a2, Irx2, ENSMUSG00000093587, Lpcat1, Slc12a7,
Tppp, Gm15912, Cep72, Ell2, ENSMUSG00000114125, Rfesd, Wdr41, Arhgef28, Marveld2, Depdc1b, ENSMUSG00000090358, Gm15287, Plpp1, Ngly1, Camk2g, Gm30108, Anxa11, Pde12, ENSMUSG00000096052, Mir7672, Il17rd, Gm48005, Glt8d1, Spcs1, Bap1,
Phf7, Bmpr1a, Ccser2, Styx, Gnpnat1, Osgep, Apex1, Zfp219, Gm49256, Pabpn1, Zfhx2, Ipo4, Dhrs1, Nop9, Sacs, Kpna3, Fam124a, Wdfy2, Mir8098, Ctsb, Zfp395, Gm48449, Bnip3l, 9930012K11Rik, Lrch1,
Wbp4, Commd6, Mycbp2, Spry2, Oxct1, ENSMUSG00000087221, Rictor, Otulinl, Trio, Osr2, Dscc1, Col14a1, Ptk2, Gm49066, Dennd3, Lynx1, Mafa, Puf60, Fbxl6, Slc52a2, Ppp1r16a, Zfp7, Gm49527, Pick1, Gm49486,
Tmem184b, Csnk1e, Xpnpep3, St13, Ep300, Pmm1, Shisa8, Poldip3, Rnu12, Ppara, Gramd4, Brd1, Pim3, Selenoo, Mapk12, Mapk11, Chkb, ENSMUSG00000079242, Gm44502, Kif21a, Lrrk2, Gxylt1, Twf1, Prpf40b, Zfp740,
Map3k12, Atp5mc2, Mir688, Nlrc3, Eef2kmt, Emp2, Mrtfb, Cebpd, Thap7, Gm49785, Dgcr6, Hira, Mrpl40, Ap2m1, Tra2b, Fetub, Opa1, Dlg1, 1700007L15Rik, ENSMUSG00000116840, Hacd2, Ndufb4, Naa50, Riox2, Vgll3,
Sod1, Cbr3, ENSMUSG00000097768, Pigp, Ttc3, ENSMUSG00000116822, Brwd1, ENSMUSG00000117289, Prdm15, Agpat4, Tbp, Chd1, Ppp2r1a, Gm49761, Zfp229, Zfp13, Srrm2, ENSMUSG00000085185, Ntn3, Msrb1, ENSMUSG00000118107, Cuta, Ilrun, Taf11, Srsf3,
Gm16196, Cdkn1a, Ppil1, Gm50068, Mtch1, Rab11b, ENSMUSG00000090952, Tapbp, Msh5, Ddah2, Ddr1, Flot1, Nrm, Atat1, Mrps18b, Ppp1r10, Mir1894, Slc29a1, Mymx, Cimip3, AI661453, Plin3, Rfx2, Pja2, Epb41l3,
Tgif1, Lclat1, Memo1, Cebpzos, Cyp1b1, Ppm1b, 1110020A21Rik, Socs5, Ttc7, 4833418N02Rik, Ppp1r21, Wac, ENSMUSG00000117505, Colec12, Rbbp8, Gm50069, Npc1, Ttc39c, Mocos, Iws1, Etf1, Snhg4, Nr3c1, Sema6a, C330018D20Rik,
Ndst1, Tcof1, Pmaip1, Spire1, Ldlrad4, Ccdc68, 4930503L19Rik, Stard6, Hdhd2, Rbfa, Atp9b, Fbxo15, Rad9a, Gm30082, Ankrd13d, Pcx, Klc2, ENSMUSG00000117710, Rela, Scyl1, Frmd8, Map4k2, Plcb3, Fads3, Myrf,
Mrpl16, Patl1, Gda, Klf9, Stambpl1, Kif11, Cep55, ENSMUSG00000069554, Rab11fip2, ENSMUSG00000091378, Prdx3, Trdmt1, Dnajc1, Gm13375, Abi1, Acbd5, Yme1l1, Nrarp, Nelfb, Uap1l1, Ralgds, Zdhhc12, Nup188, Dolk, Crat,
Ncs1, Golga2, Swi5, Pdcl, Rpl35, Lypd6, Rbm43, Grb14, Scn9a, Erich2, Erich2os, Dcaf17, Mettl8, ENSMUSG00000082152, Rbm45, Prkra, Sestd1, Itga4, Ptpmt1, Slc39a13, Acp2, ENSMUSG00000086206, ENSMUSG00000085976, Cd59b, Hipk3,
Cstf3, ENSMUSG00000099470, Fsip1, Pak6, Gm28042, ENSMUSG00000087458, Jmjd7, Eif3j1, ENSMUSG00000104603, Ctxn2, Snrnp200, 1810024B03Rik, Adissp, Rassf2, Pcna, ENSMUSG00000087377, Kiz, Gins1, Trib3, Rem1, Hck, Nol4l, Commd7, Cbfa2t2, Raly,
Cep250, Samhd1, Tox2, Acot8, Zswim3, Pltp, Ncoa5, Stau1, Ddx27, Rnf114, Ptpn1, Zfp64, Rae1, Osbpl2, Tpd52, Snx16, Rbis, Pld1, Mynn, Pik3ca, Lhfpl6, Gm42901, Wwtr1, Tiparp, Nmd3,
Fnip2, 4930589L23Rik, Mettl25b, Isg20l2, Clk2, Pmvk, ENSMUSG00000085956, Arnt, Ciart, Rap1a, Slc25a24, Slc72a1, Bcar3, Usp53, Ank2, Kyat3, Gipc2, ENSMUSG00000097293, Rabggtb, Gm43400, Ccne2, Gm11915, Mdn1, Ankrd6, Ubap1,
Unc13b, Melk, Shb, Nans, Tbc1d2, Tgfbr1, Pgap4, Klf4, Lpar1, Gng10, Megf9, Jak1, Oma1, Coa7, Faf1, Kif2c, Elovl1, Tmem125, Svbp, Foxj3, Frg2f1, Macf1, Rragc, Gm12905, Fhl3,
Dnali1, Snip1, Stk40, Map7d1, Zmym4, Dlgap3, Rnf19b, Yars1, S100pbp, Zbtb8a, Tinagl1, Epb41, Snora73a, Snhg3, Sh3bgrl3, Aunip, Wnt4, Pink1, ENSMUSG00000098364, Iffo2, ENSMUSG00000048406, Prdm2, Fbxo6, Ubiad1, Ctnnbip1,
Gm24381, Eno1, Vamp3, Camta1, Thap3, Nol9, Tas1r1, Icmt, Pex10, Plekhn1, Steap1, Dbf4, Slc25a40, Pclo, A630072M18Rik, Rsbn1l, Tmub1, ENSMUSG00000105858, Insig1, Gm26608, Khk, Mpv17, Ppm1g, Zfp512, ENSMUSG00000106950,
Yes1, ENSMUSG00000107277, Tmem129, Tacc3, Nsd2, Rnf4, Htt, Lrpap1, Adgra3, Gm42460, Pi4k2b, Arap2, Gm3716, Klhl5, ENSMUSG00000106706, ENSMUSG00000097840, Bend4, ENSMUSG00000106832, Srd5a3, Cep135, Grsf1, Dck, Cfap299, Hsd17b11, Gm26692,
ENSMUSG00000105421, Slc49a3, Fgfrl1, Ttc28, Pitpnb, ENSMUSG00000099219, Gm27680, Gm43353, Mir7229, Gm57857, ENSMUSG00000107353, Vsig10, ENSMUSG00000072688, Gm38102, Crcp, Cldn3, Hip1, Plod3, Znhit1, Zscan21, Cox19, Gpr146, Chlsn, Micall2, Brat1,
Trrap, Pan3, Pomp, Katnal1, Pon2, C1galt1, Gcc1, Ahcyl2, Trim24, Hoxa9, 9130019P16Rik, Plekha8, Znrf2, Avl9, Vmn1r4, Mad2l1, Rpia, Kdm3a, Reep1, Retsat, Elmod3, Rtkn, Mthfd2, Gm43890, Mob1a,
Tet3, Dguok, Ankrd53, 1700124L16Rik, Sec61a1, Gm44430, Tpra1, Uba3, Foxp1, Gm20696, Eif4e3, Brpf1, Gm43935, Creld1, Vhl, Mkrn2, Plxnd1, Rasgef1a, Gm15884, Gapdh, Hebp1, Gm43909, Stk38l, Zfp78, Lig1,
Zswim9, Inafm1, Fosb, A930016O22Rik, Arhgef1, Pou2f2, B3gnt8, Cyp2s1, Gm46015, Egln2, Sptbn4, Blvrb, Rps16, ENSMUSG00000077711, Ech1, Dpf1, Gm26920, Zfp566, Lgi4, Gramd1a, Ankrd27, Rgs9bp, Ccne1, Gm33989, Etfb,
1700008O03Rik, Pold1, Bcat2, Nav2, Svip, Tjp1, Lysmd4, 1700112J16Rik, Cib1, Gdpgp1, Zfp592, Gm44899, Ap3b2, Btbd1, Fzd4, Crebzf, Ccdc90b, Usp35, Kctd21, Ints4, Lrrc32, Thap12, ENSMUSG00000086477, Gdpd5, Neu3,
Ucp2, Arhgef17, Arap1, Art5, Nup98, Stim1, Stk33, 1700095J03Rik, Swap70, Eif4g2, ENSMUSG00000085049, Syt17, Vps35l, Ldaf1, Ubfd1, Ears2, Rbbp6, ENSMUSG00000108452, Kdm8, Cdipt, Cdiptos, Zfp764l1, Tgfb1i1, Sec23ip, Gm44672,
Mgmt, 9430038I01Rik, Zfp511, Tubgcp2, LTO1, Bc1, Tdrp, Gm10060, Gm21769, Slc25a15, 1810012K16Rik, Plekha2, ENSMUSG00000110148, Hgsnat, Fnta, Zfp703, Wrn, Purg, Gtf2e2, ENSMUSG00000049476, Leprotl1, Zdhhc2, Slc7a2, Snx25, Gm15634,
Tenm3, Sap30, Mfap3l, ENSMUSG00000109930, Sh3rf1, Atp6v1b2, Slc18a1, Gmip, Sugp1, Mau2, Use1, Ankle1, Pgls, Tpm4, Med26, Arhgap10, ENSMUSG00000097882, Samd1, Mast1, Trir, Neto2, Mir8109, Siah1a, ENSMUSG00000074178, Cbln1,
Gm2694, Tent4b, Gm15890, Csnk2a2, Fhod1, Enkd1, 4933405L10Rik, Nfat5, Wwp2, Zfhx3, Vac14, Zfp1, Plcg2, Mphosph6, ENSMUSG00000074065, Spata2l, Taf5l, Rbm34, Zfp846, Col5a3, S1pr2, Keap1, Acp5, Zfp809, Dpy19l1,
Vwa5a, Hspa8, Tlcd5, Oaf, Hinfp, Tmem25, Gm48702, Rnf214, Skic8, Fam219b, ENSMUSG00000097445, Clk3, Islr2, 4930461G14Rik, Celf6, 2300009A05Rik, Gm16759, Dis3l, Igdcc4, Csnk1g1, Anxa2, Mir3109, Sltm, Hmgcll1, Gm26903,
Senp6, Hmgn3, Gm29054, Ttk, Dipk2a, Pcolce2, Gm16127, Zbtb38, Pik3cb, Esyt3, Atp2c1, Twf2, Pcbp4, Hyal2, Gm9917, Sema3b, Rbm6, Ccdc71, Trex1, Scap, Als2cl, Tmie, Fbxl2, Trim71, Cnot10,
Stt3b, Vill, Acvr2b, Gm26797, Usp27x, Gm14379, Otud5, Kdm6a, Ndufa1, Rnf113a1, Rpl10, Dnase1l1, Prkx, Timm8a1, Rb1cc1, ENSMUSG00000090031, Slco5a1, Sbspon, Ube2w, Gm38342, Paqr8, 6720483E21Rik, Bend6, Tbc1d8, Stat1,
Hecw2, Satb2, Spats2l, Fzd7, Bmpr2, Ikzf2, Arpc2, Cnot9, Usp37, Abcb6, Dnpep, Chpf, Tmem198, Gm28942, Asb1, Gpc1, Ankmy1, Capn10, Stk25, Gm28536, Relch, Pign, Gm27184, Epb41l5, Tmem37,
Slc45a3, Gm29103, F730311O21Rik, Syt2, Ppp1r12b, Lgr6, Rnpep, Pkp1, Ptgs2os2, Swt1, Trmt1l, 1700025G04Rik, Shcbp1l, Axdnd1, Ralgps2, Cryzl2, Cenpl, Dars2, Mpc2, Dcaf6, Fam78b, Gm16701, ENSMUSG00000102548, Nuf2, Tfb2m,
Cnst, Sccpdh, Capn2, Rab3gap2, Cenpf, Angel2, Flvcr1, ENSMUSG00000097845, Syt14, Nup43, Stxbp5, ENSMUSG00000112146, Phactr2, Adgrg6, Reps1, H60b, Tbpl1, LOC139637970, Rps12, Gm23130, Stx7, Gm9767, Tmem200a, Mtcl3, ENSMUSG00000056316,
Ncoa7, Hey2, Rev3l, Traf3ip2os1, Slc60a2b, ENSMUSG00000097890, ENSMUSG00000065870, Snord3a, Cdk19, ENSMUSG00000038491, Wasf1, Zbtb24, Foxo3, Snx3, Prep, Dcbld1, Nodal, Eif4ebp2, Slc25a16, Nrbf2, Rhobtb1, A930033H14Rik, Ccdc6, Bcr, Cabin1,
Pttg1ip, Pfkl, Wdr18, Dazap1, ENSMUSG00000089228, Dot1l, Slc39a3, Map2k2, Pias4, Hmg20b, Celf5, Gm47697, Sirt6, Uqcc6, Slc41a2, Washc4, Abtb3, Pwp1, Gm29807, Usp44, Tmcc3, Cep83, Cep83os, Gm47708, Zfc3h1,
Frs2, Dyrk2, Kics2, Ppm1h, Gm30539, Ptges3, Ankrd52, ENSMUSG00000088393, Dnajc14, Drg1, Mtmr3, Ap1b1, Xbp1, Zmiz2, Cep68, Vps54, Otx1, Ehbp1, Tmem17, Sh3pxd2b, Fgf18, Clint1, Rack1, Gm25296, Cdk2ap1rt,
Rufy1, Rmnd5b, Xtbd1, Ube2b, Vdac1, 9530068E07Rik, Kif3a, A430108G06Rik, G3bp1, Mfap3, Fam114a2, Prpsap2, Adora2b, Trpv2, Trim16, Tmem220, Adprm, Sco1, Borcs6, ENSMUSG00000072809, Chrnb1, Kctd11, Eif5a, Gabarap, Dlg4,
Pelp1, Spag7, Kif1c, Rabep1, Med31, 4930563E22Rik, Rpa1, Smyd4, Nek8, Proca1, Cdk5r1, Lig3, Gm11423, Mmp28, Synrg, Appbp2, Appbp2os, Supt4a, Dynll2, C030037D09Rik, Mmd, Hlf, Spata20, Col1a1, Gm11594,
Acly, Rab5c, Cavin1, Coasy, Mpp3, Gjc1, Map3k14, ENSMUSG00000078635, Gosr2, C130046K22Rik, ENSMUSG00000087184, Rgs9, Fam20a, Abca5, Cog1, Sumo2, Gga3, Mrps7, Tsen54, Galk1, Evpl, Galr2, Ube2o, Gm11729, Socs3,
Endov, A930037H05Rik, Baiap2, Gm11767, Csnk1d, Fn3krp, Qtgal, Hs1bp3, Rdh14, Immp2l, Nrcam, Prkd1, Eapp, Mbip, Fbxo33, Pole2, Gm47545, Tmx1, Frmd6, ENSMUSG00000113900, 4930447C04Rik, Hif1a, Zc2hc1c, Irf2bpl, Sptlc2,
Spata7, Gm47139, Rin3, Itpk1, Prima1, Serpina3h, Ccnk, Eml1, Ankrd9, Clba1, Jag2, Gm48890, B3galnt2, H2bc6, ENSMUSG00000080741, Serpinb1a, Gm47730, Ssr1, Txndc5, ENSMUSG00000114638, Gm47061, Tmem170b, Sirt5, Ippk, Cenpp,
Nol8, Qng1, Gm47585, Cetn3, ENSMUSG00000097793, Rps23, Polk, Cert1, Gm48133, Ankra2, Utp15, Mast4, Smim15, Pde4d, Kctd6, Atxn7, Anxa7, Usp54, ENSMUSG00000099966, Gm32307, Arf4, ENSMUSG00000090861, Capn7, Ogdhl, Ddhd1,
Mir5131, Hnrnpc, Slc7a7, Mrpl52, Lrp10, ENSMUSG00000115767, Pck2, Cbln3, Khnyn, Sdr39u1, Ska3, Mrpl57, Rcbtb1, Mtmr6, Ebpl, Ints6, Fndc3a, Ndfip2, Abcc4, Ttc33, ENSMUSG00000087532, Basp1, Gm5468, Ncald, Lrp12,
Ntaq1, ENSMUSG00000097493, Myc, St3gal1, Ptp4a3, Mroh6, Pycr3, Tonsl, Zftraf1, Arhgap39, Gm36738, Cdc42ep1, Maff, Josd1, Arfgap3, Tspo, Celsr1, ENSMUSG00000093394, Hdac10, Sbf1, ENSMUSG00000109770, Prickle1, Gm38144, Cacnb3, ENSMUSG00000097414,
Kcnh3, Smagp, Gm49499, Gm36026, Pcbp2, Itga5, Cdip1, Ppl, Socs1, Litaf, Mapk1, Ypel1, Ccdc74a, Dgcr8, B3gnt5, 2510009E07Rik, Lpp, Ccdc50, Gm26569, 4632428C04Rik, Lmln, Osbpl11, St3gal6, Gm49604, D16Ertd472e,
App, Cct8, B130034C11Rik, Hmgn1, Tiam2, Snx9, Dynlt1f, Rsph3b, Gm49719, Rsph3a, Gm1604a, Mrpl18, Tcp1, Thbs2, Wdr27, Rgmb, ENSMUSG00000098164, Hcfc1r1, Thoc6, Pdpk1, Rab11fip3, Gm50295, Nudt3, Gm49741, Gm49874,
ENSMUSG00000066170, ENSMUSG00000097714, Srpk1, Stk38, ENSMUSG00000117050, BC004004, Cmtr1, Gm49999, Brd2, Prrc2a, Gm17705, Mdc1, Tbcc, Taf8, Foxp4, Hdgfl2, Dpp9, Mllt1, Trip10, Ppp4r1, Ndufv2, Ptprm, Cdc42ep3, Gm17315, Sos1,
Rhoq, Ccny, Polr2d, Gm26533, Stard4, Gm10548, Fchsd1, Isoc1, Hmgxb3, Txnl1, Malt1, Cep192, 4930549G23Rik, Me2, Zfp407, Tcirg1, Gstp1, Ssh3, Dpp3, Rab1b, Fosl1, Efemp2, Kat5, Capn1, Sf1,
ENSMUSG00000079467, Rasgrp2, Nrxn2, ENSMUSG00000099923, Gm25855, Gm25894, ENSMUSG00000108414, Stx5a, Zbtb3, Incenp, ENSMUSG00000118100, Gm50324, Fth1, Cep78, C130060C02Rik, Gm50277, Gcnt1, 2410080I02Rik, Pip5k1b, ENSMUSG00000117979, Papss2, Fas, R3hcc1l, Entpd7, Hif1an,
ENSMUSG00000117848, Gm29594, Oga, Arl3, Sfxn2, Stn1, Slk, Gsto1, Pdcd4, Atrnl1, Hspa12a, Frmd4a, Usp6nl, ENSMUSG00000118578, Fbh1, Bmi1, Rabl6, Sec16a, 0610009E02Rik, Slc2a6, Vav2, Wdr5, Ak8, Spaca9, Kyat1,
Tor1a, Fnbp1, Niban2, Gm13523, Garnl3, Angptl2, Cntrl, Ggta1, Strbp, Dennd1a, Nr6a1, Wdr38, ENSMUSG00000085755, Cobll1, ENSMUSG00000086881, Dync1i2, ENSMUSG00000085439, Cdca7, Hoxd1, Nfe2l2, E030042O20Rik, Dnajc10, Nckap1, Creb3l1, Slc35c1,
Cd44, A930018P22Rik, Kcna4, Lpcat4, Fmn1, ENSMUSG00000085448, Gpr176, Inafm2, Chst14, Itpka, Pdia3, Catsper2, Slc30a4, Cep152, Shc4, Eid1, Dtwd1, Fam227b, Itpripl1, Mall, Morrbid, ENSMUSG00000085485, Stk35, Ptpra, Slc4a11,
Gpcpd1, Crls1, Gm14104, Tmx4, Thbd, Nxt1, Tbc1d20, Sox12, Pdrg1, Pofut1, Plagl2, ENSMUSG00000079001, Dnmt3b, ENSMUSG00000079000, Zfp341, ENSMUSG00000097602, Cpne1, Rbm12, Gm28036, Ralgapb, Ift52, Fitm2, ENSMUSG00000053353, Slc35h1, Prex1,
Ube2v1, Rab22a, Ppp4r1l-ps, Psma7, Ss18l1, Slc17a9, Ppdpf, Dnajc5, Zfand1, E2f5, Mtfr1, Tnik, Lrrc34, Lrriq4, D3Ertd751e, Sclt1, Pfn2, Arhgef26, Miso1, Gatb, ENSMUSG00000085527, Mex3a, Msto1, Ash1l, Dap3,
Trim46, Dennd4b, Cdc42se1, Mllt11, Bola1, ENSMUSG00000095701, Lix1l, Vangl1, ENSMUSG00000089916, Trim33, Wdr77, Atp5pb, Gm42890, Gstm1, Cyb561d1, Gm19391, Abcd3, Arln, 4933405D12Rik, Sec24d, Sec24b, Stpg2, Lmo4, Odf2l, ENSMUSG00000065463,
Zranb2, ENSMUSG00000105834, Rab2a, Trp53inp1, Ripk2, Parail, Lyrm2, Pm20d2, Arhgef39, Glipr2, Fbxo10, Frmpd1, Anp32b, Smc2, Smc2os, Tal2, Elp1, Abitram, Ecpas, Ugcg, E130308A19Rik, Snx30, Mpdz, Usp1, Ak4,
Dnajc6, Prkaa2, Podn, Btf3l4, Mast2, Gpbp1l1, St3gal3, P3h1, AU022252, Nfyc, Mtf1, Yrdc, 1110065P20Rik, Meaf6, Gm12932, 1700086P04Rik, Ptp4a2, Mecr, ENSMUSG00000070717, Phactr4, Atp5if1, Paqr7, Srrm1, Usp48, Rcc2,
Pramel12, Pex14, Ube4b, Espn, Arhgef16, Nadk, B3galt6, Cldn12, Rundc3b, Phtf2, Tmem60, Gm43566, Hycc1, Paxip1, Gm43809, Pisd, Depdc5, Maea, Ncapg, 1600023N17Rik, Fam114a1, Mir574, Uchl1, Uchl1os, Slc30a9,
Nipal1, Ociad1, Cenpc1, Septin11, Gm43173, Ccng2, Paqr3, ENSMUSG00000089809, Enoph1, Cops4, Cds1, Arhgap24, Aff1, Lrrc8b, Lrrc8c, Zfp644, Gm28039, Tgfbr3, Gm43592, Evi5, Galnt9, Gm42797, Alkbh2, Sppl3, Triap1,
Gatc, Msi1, Gm43231, Srrm4, Ptpn11, Aldh2, Gm42879, Orai1, ENSMUSG00000106555, 4932422M17Rik, Mlxip, Gm15747, Gm49027, Vps37b, ENSMUSG00000106261, Mrps17, Fzd9, Vgf, Actl6b, Mrm2, Nudt1, Foxk1, Cyth3, Lmtk2, Lnx2,
Polr1d, Hmgb1, Zfp800, Klf14, Podxl, Casp2, Arhgef5, Gm44731, Ezh2, Rny1, Zfp467, Fam221a, Spmip4, Nfe2l3, Wipf3, Scrn1, Rmnd5a, Tmem150a, Hk2, Tprkb, Nat8f1, Mxd1, Cnbp, ENSMUSG00000107798, Mgll,
ENSMUSG00000097730, Nup210, Tmem43, Tmf1, Arl8b, Edem1, Ogg1, Gm15492, Il17rc, Irak2, Raf1, ENSMUSG00000107994, Washc2, 9530062K07Rik, ENSMUSG00000042087, Adipor2, Rad52, ENSMUSG00000097831, Lpcat3, Grcc10, Rnu7, Spsb2, Tpi1, Cdkn1b, H4c16,
Gm43969, Aebp2, Recql, Golt1b, Rassf8, ENSMUSG00000085658, Ppfibp1, Ccdc91, ENSMUSG00000072660, Etfbkmt, Ppp6r1, Gm44878, Cox6b2, Zfp667, Zim1, Bicra, Arhgap35, Six5, Qpctl, Snrpd2, Ppp1r37, Cblc, Pvr, ENSMUSG00000090075, Zfp180,
Dedd2, Gsk3a, ENSMUSG00000084974, Akt2, Ttc9b, Fbxo17, Kcnk6, Zfp382, Cox7a1, Scn1b, Cebpa, Gm45091, Pdcd5, Zfp507, E130304I02Rik, Plekhf1, Gm44573, Etfbl, Irf3, Bax, Cyth2, Gm45444, Tsg101, 4833412C05Rik, 1700011C11Rik,
ENSMUSG00000091890, Polg, ENSMUSG00000108599, Pde8a, Wnt11, Rnf169, Clpb, Lrrc51, Fhip1b, Gm45885, Taf10, Nrip3, ENSMUSG00000108979, ENSMUSG00000109445, Mettl9, ENSMUSG00000053358, Dctn5, Palb2, Il4ra, Atxn2l, Pagr1a, Pagr1b, Srcap, 1700008J07Rik, Acadsb,
Ikzf5, Oat, Lhpp, Ptpre, Mki67, Lrrc27, Gm45328, Dusp8, ENSMUSG00000109958, Mrpl23, Gm38321, Kcnq1ot1, Gm37364, Nadsyn1, Cttn, Gm14376, Trappc5, Gm45231, Gm7461, Gm6410, Lig4, Mcf2l, Slc9d1, Dcun1d2, ENSMUSG00000107742,
Gas6, Fbxo25, Kat6a, Gins4, Nrg1, Dctn6, Cldn23, Casp3, Primpol, ENSMUSG00000100706, Neil3, Spcs3, Nek1, Rex1bd, Kxd1, Ell, Isyna1, Bst2, Tmem221, Unc13a, Jak3, Smim7, Rfx1, C330011M18Rik, Trmt1,
4921524J17Rik, 1700051O22Rik, Gpt2, N4bp1, ENSMUSG00000098434, ENSMUSG00000110524, Hsf4, Ripor1, Thap11, Pla2g15, Slc7a6, Ddx19b, Gcsh, Mbtps1, Klhl36, Gse1, Gins2, ENSMUSG00000097773, Cox4i1, Emc8, Gm27021, Cyba, Chmp1a, Spata33, Dbndd1,
ENSMUSG00000095723, Gm45890, Panx1, Dnmt1, Gm39302, Ilf3, Qtrt1, Gm16853, Gm47772, Aplp2, Barx2, Ets1, Hyls1, Pate2, Chek1, Scn3b, D630033O11Rik, Mcam, ENSMUSG00000097617, Vps11, Pafah1b2, Rexo2, Pts, Gm47077, Alg9,
Tnfaip8l3, Kif23, Glce, Mir5133, ENSMUSG00000094201, Rpl4, Zwilch, ENSMUSG00000095738, Aph1c, Gm17098, Lactb, Bnip2, Gm28731, Myo5a, Lysmd2, Cox7a2, Myo6, Ibtk, ENSMUSG00000103715, Tpbg, ENSMUSG00000056031, Gm37374, Ankrd34c, Trpc1, ENSMUSG00000097777,
Gk5, Tfdp2, Faim, Mras, Nck1, Stag1, Amotl2, Gm47416, Cpne4, Hemk1, ENSMUSG00000102300, Pfkfb4, Gm38004, Plxnb1, Cdc25a, Dhx30, Crtap, Azi2, Slc25a38, Snrk, Abhd5, Rbm3, Rbm3os, Wdr44, Enox2,
Prrg3, Ikbkg, Mtcp1, Brcc3, Cmc4, ENSMUSG00000031325, Pgk1, Nxt2, Lypla1, Gm37988, Tcea1, Gm15818, Efhc1, Tram2, Gm28287, ENSMUSG00000102766, Amer3, ENSMUSG00000045815, Vwa3b, Lipt1, Hibch, Stk17b, Pgap1, 1700066M21Rik, 4930558J18Rik,
Sgo2a, Bzw1, Platr12, Map2, Kansl1l, Aamp, Pnkd, Dnajb2, Nucleolin, ENSMUSG00000073627, Dnajb3, Hes6, Rnpepl1, 5033417F24Rik, Bok, Kdsr, Clasp1, ENSMUSG00000076287, Srgap2, Fam72a, Tmcc2, Dstyk, Etnk2, Camsap2, ENSMUSG00000097448,
Aspm, Rgs2, Ivns1abp, ENSMUSG00000100954, Lhx4, Tor1aip2, Soat1, Lmx1a, Mpz, Sdhc, Igsf9, Dusp23, Akt3, Cdc42bpa, Enah, Srp9, C130074G19Rik, A730013G03Rik, Sertad4, Utp25, Plxna2, Akap12, Cnksr3, Samd5, Shprh,
Epm2a, Sgk1, Calhm5, ENSMUSG00000097742, Amd1, Sec63, Bend3, Man1a, Gm16998, Ddit4, Spock2, Chst3, Rufy2, Ank3, Fam13c, Lrrc75b, Lrrc3, Dnmt3l, Gatd3a, Gm30400, C2cd4c, Gm48495, E130317F20Rik, Atp5f1d, Atp8b3,
Sppl2b, Lsm7, Diras1, Gm16099, Gna11, Ankrd24, Tcp11l2, Lta4h, Fgd6, Vezt, Gm49628, Gm29684, 5730420D15Rik, Poc1b, Galnt4, Gm48768, Kitl, Krr1, Tmem19, Rab3ip, ENSMUSG00000112627, Mdm2, Tbk1, Eef1akmt3, Marchf9,
Kif5a, Smarcc2, Erbb3, Rab5b, Bloc1s1, Znrf3, H2az2, ENSMUSG00000086839, Igfbp3, Upp1, Slc1a4, Gm12052, Vrk2, ENSMUSG00000068314, C1qtnf2, Sox30, Canx, ENSMUSG00000085564, Sec24a, Tcf7, Uqcrq, Mir7671, Irf1, Fnip1, 2310033P09Rik,
ENSMUSG00000072898, Nt5m, Med9, Med9os, Rai1, 4930412M03Rik, Sack1g, Cd68, 2810408A11Rik, Neurl4, Dvl2, Gm12319, C1qbp, Pimreg, ENSMUSG00000105756, Pafah1b1, Mettl16, Mir132, Mir212, Wdr81, Mir22hg, Rilp, Slc43a2, Ywhae, Dbil5,
Gemin4, Glod4, Mrm3, Blmh, Sez6, Supt6, Sdf2, Ap2b1, Taf15, Heatr6, Ypel2, ENSMUSG00000018378, Msi2, Trim25, Dgke, Ankrd40, Nxph3, Phospho1, Gngt2, Igf2bp1, Gm29202, Sp6, Npepps, Gm11592, Fbxl20,
Mpp2, G6pc3, Grn, Itgb3, Cyb561, Gm9910, Kcnh6, Map3k3, Ftsj3, Psmc5, Snord104, Gm22711, ENSMUSG00000105884, Smurf2, ENSMUSG00000099125, Abca8b, Cpsf4l, Rpl38, Rab37, Nat9, Slc38a12, Mxra7, Timp2, Cbx8, Chmp6,
Nploc4, Mcrip1, Fasn, Slc16a3, Rab10os, Kif3c, Cenpo, Ptrhd1, Ncoa1, Itsn2, Gm3625, Gdf7, Pum2, Kcns3, Platr19, Trib2, ENSMUSG00000097580, Ntsr2, Gm19196, Taf1b, Cys1, Rrm2, Sox11, Hbp1, Prkar2b,
Etv1, Dock4, Zfp277, Dnajb9, Mir5627, Strn3, Mipol1, Prps1l3, Gm22973, Prpf39, Lrr1, Rtn1, Mthfd1, Gm47525, Plekhg3, Pals1, Atp6v1d, Eif2s1, Actn1, Ttc9, Isca2, Npc2, Ism2, Ttc8, Efcab11,
Gm10432, Rps6ka5, ENSMUSG00000113722, Rcor1, Tedc1, Zfp386, Cdca7l, Gm35413, Lyst, Yae1d1, Gm48778, Zkscan3, H3c11, Gm11292, H4c2, ENSMUSG00000075029, Foxf2, 1700018A04Rik, ENSMUSG00000098266, Serpinb9b, 1110046J04Rik, Edn1, Tbc1d7, Rnf182, Tpmt,
Kdm1b, Gm37238, Nxnl2, Secisbp2, Ror2, Pdlim7, Fbxl21, Smad5, Mir27b, Mir23b, Mir24-1, ENSMUSG00000113121, Ahrr, Ssbp2, Rasgrf2, Serf1, ENSMUSG00000097022, Kdg4, Erbin, Mir449c, Cdc20b, Snx18, Pxk, Cdhr18, Top2b,
Ube2e1, Ube2e2, Chchd1, ENSMUSG00000097577, Adk, Vdac2, Ppif, Arhgef3, Sfmbt1, Sh3bp5, Sncg, ENSMUSG00000115209, Fermt2, Cgrrf1, ENSMUSG00000061510, Samd4, ENSMUSG00000115100, Arhgef40, Mmp14, Ajuba, Acin1, 1700123O20Rik, Carmil3, Mphosph8, Btf3-ps18,
Sap18, Mir3077, Zdhhc20, ENSMUSG00000097997, ENSMUSG00000098626, Elp3, Dock5, ENSMUSG00000114621, R3hcc1, Tnfrsf10b, Slc39a14, Reep4, Dmtn, Esd, Slc25a30, Kbtbd7, Bora, Mzt1, Lmo7, ENSMUSG00000053821, Ggact, 4930594M22Rik, Rpl37, Lifr, Amacr,
Golph3, Otulin, Sema5a, Snhg18, Gm49312, Eny2, Nudcd1, Rad21, Zhx1, Gm29394, Chrac1, Top1mt, Adck5, Kifc2, Eif3d, Pla2g6, Ddx17, Nptxr, ENSMUSG00000103520, Xrcc6, Desi1, Cenpm, Samm50, Parvb, Fbln1,
Cdpf1, Creld2, Alg12, Shank3, Slc2a13, Pced1b, Amigo2, Fkbp11, Nckap5l, Slc61a1, Hnrnpa1, Crebbp, Glis2, Coro7, Dnaja3, Nubp1, Snn, Gspt1, Mir1945, Snx29, Spidr, Top3b, Tmem191, Slc25a1, Prodh,
Zdhhc8, Ranbp1, Trmt2a, Arvcf, Yeats2, Psmd2, Mb21d2, Lrrc15, Wdr53, Fbxo45, Tfrc, Lrch3, Pdia5, Slc49a4, Lrrc58, Atp6v1a, Bbx, Pcnp, Tomm70a, Hspa13, Nrip1, Jam2, ENSMUSG00000055972, Gm49704, Scaf4,
Urb1, Eva1c, Il10rb, Ifngr2, Runx1, Chaf1b, Dyrk1a, Psmg1, C2cd2, Qki, 1600012H06Rik, Zfp948, Zfp40, Elob, Mlst8, Ube2i, Axin1, Gm50275, Anks1, Tcp11, Gm50238, Tead3, ENSMUSG00000117007, ENSMUSG00000117592, Gm36199
